COPII vesicle coat
Xenopus laevis, Gene Ontology annotations

One of two multimeric complexes that forms a membrane vesicle coat. COPII is best characterized in S. cerevisiae, where the subunits are called Sar1p, Sec13p, Sec31p, Sec23p, and Sec24p. Vesicles with COPII coats are found associated with endoplasmic reticulum (ER) membranes at steady state.

Identifier: GO:0030127
Parent terms: is a vesicle coat; part of ER to Golgi transport vesicle membrane
Aspect: cellular component
Evidence codes: IEA electronic annotation; ISS sequence or structural similarity

Genes annotated directly (2):
- pef1.L (penta-EF-hand domain containing 1 L homeolog): part of, ISS
- klhl12.L (kelch like family member 12 L homeolog): part of, ISS

Genes annotated directly: part of, IEA (11):
- sec23a.L (Sec23 homolog A, COPII coat complex component L homeolog)
- sec23a.S (Sec23 homolog A, COPII coat complex component S homeolog)
- sec23b.L (Sec23 homolog B, COPII coat complex component L homeolog)
- sec24a.L (SEC24 homolog A, COPII coat complex component L homeolog)
- sec24a.S (SEC24 homolog A, COPII coat complex component S homeolog)
- sec24b.L (SEC24 homolog B, COPII coat complex component L homeolog)
- sec24b.S (SEC24 homolog B, COPII coat complex component S homeolog)
- sec24c.L (SEC24 homolog C, COPII coat complex component L homeolog)
- sec24c.S (SEC24 homolog C, COPII coat complex component S homeolog)
- sec24d.L (SEC24 homolog D, COPII coat complex component L homeolog)
- sec24d.S (SEC24 homolog D, COPII coat complex component S homeolog)
